Organism: Homo sapiens
Source: Human Protein Atlas

Genes (1):
- SLC13A1 (solute carrier family 13 member 1)

Gene class: Sulfate transport
